6-HYDROXYMELATONIN
Homo sapiens, DGIdb

Targets (6):
- APEX1 (apurinic/apyrimidinic endodeoxyribonuclease 1): DTC
- ARSA (arylsulfatase A): DTC
- EHMT2 (euchromatic histone lysine methyltransferase 2): DTC
- MTNR1A (melatonin receptor 1A): agonist; GuideToPharmacology
- MTNR1B (melatonin receptor 1B): agonist; GuideToPharmacology
- RACGAP1 (Rac GTPase activating protein 1): DTC
